# Charcot-Marie-Tooth disease type 4F

Organism: Homo sapiens
Source: Alliance of Genome Resources disease annotations
Evidence codes: IAGP association of genotype and phenotype

A Charcot-Marie-Tooth disease type 4 that has material basis in homozygous or compound heterozygous mutation in the periaxin gene (PRX) on chromosome 19q13.

Associated genes (1):
- PRX (periaxin): implicated, IAGP

Identifier: DOID:0110193
Synonyms: Charcot-Marie-Tooth disease, demyelinating, type 4F; CMT4F
Parent terms: is a Charcot-Marie-Tooth disease type 4; is a autosomal recessive disease
